Compound: Hydroxyzine dihydrochloride
Species: Homo sapiens
Database: DSigDB
Evidence: PubChem bioassay activity

Targets (1):
- ABCB1 (ATP binding cassette subfamily B member 1)
